# Familial Thoracic Aortic Aneurysm 7

Organism: Homo sapiens
Source: Rat Genome Database disease ontology annotations
Evidence codes: IAGP association of genotype and phenotype

Genes annotated directly (1):
- MYLK (myosin light chain kinase): IAGP from ClinVar; IAGP from OMIM; IAGP from ClinVar PMID:11029314; 14 more

Identifier: DOID:9006750
Synonyms: AAT7; AORTIC DISSECTION, FAMILIAL, WITH OR WITHOUT AORTIC ANEURYSM
Parent terms: is a thoracic aortic aneurysm
